Gene list: terminal bulb
Species: Caenorhabditis elegans
Database: WormEnrichr library Anatomy AutoRIF
Set type: genes linked to the term through PubMed papers that mention both

Genes (21):
- rab-6.2 (Ras-related protein rab-6.2)
- slo-1 (BK channel;Calcium-activated potassium channel slo-1)
- gpb-2 (Guanine nucleotide-binding protein subunit beta-2)
- egl-19 (Voltage-dependent L-type calcium channel subunit alpha)
- inx-6 (Innexin-6)
- unc-68 (Ryanodine receptor)
- flp-1 (SQPNFLRF-amide)
- flp-12 (FMRF-Like Peptide)
- flp-7 (TPMQRSSMVRF-amide 2)
- ceh-40 (Homeobox protein ceh-40)
- egl-46 (Transcription factor egl-46)
- gar-3 (Muscarinic acetylcholine receptor gar-3)
- unc-36 (Voltage-dependent calcium channel unc-36)
- flp-14 (KHEYLRF-amide 4)
- ceh-20 (Homeobox protein ceh-20)
- eat-5 (Innexin eat-5)
- itr-1 (Inositol 1,4,5-trisphosphate receptor itr-1)
- unc-2 (Voltage-dependent calcium channel type A subunit alpha-1)
- F46C5.9 (WD_REPEATS_REGION domain-containing protein)
- ceh-43 (Homeobox domain-containing protein;Homeobox protein ceh-43)
- ast-1 (Transcription factor ast-1)
